GO0043616 keratinocyte proliferation
Homo sapiens, miEAA, miRWalk GO mature

microRNAs (15):
hsa-miR-1-3p hsa-miR-124-3p hsa-miR-125a-5p hsa-miR-155-5p hsa-miR-181a-5p hsa-miR-192-5p hsa-miR-203a-3p hsa-miR-21-5p hsa-miR-215-5p hsa-miR-302b-3p hsa-miR-331-3p hsa-miR-335-5p hsa-miR-34a-5p hsa-miR-9-5p hsa-miR-92a-3p
